GO term: epidermal lamellar body membrane
Species: Rattus norvegicus
Database: Gene Ontology annotations
Description: The lipid bilayer surrounding an epidermal lamellar body, a specialized secretory organelle found in keratinocytes and involved in the formation of an impermeable, lipid-containing membrane that serves as a water barrier and is required for correct skin barrier function.
Identifier: GO:0097234
Parent terms: is a lamellar body membrane; part of epidermal lamellar body
Aspect: cellular component
Evidence codes: IEA electronic annotation; ISO sequence orthology

Genes annotated directly (1):
- Abca12 (ATP binding cassette subfamily A member 12): located in, IEA; ISO
